Junonia coenia densovirus pBRJ/1990: curated Gene Ontology annotations
Source: UniProt-GOA
Evidence codes: ISS sequence or structural similarity

ATP hydrolysis activity (molecular function, GO:0016887)
- NS1 (Initiator protein NS1): enables, ISS

host cell nucleus (cellular component, GO:0042025)
- NS1: located in, ISS
